Organism: Homo sapiens
Source: miEAA, GO Annotations indirect mature

microRNAs (324):
hsa-let-7b-5p, hsa-miR-1-3p, hsa-miR-100-5p, hsa-miR-101-3p, hsa-miR-103a-3p, hsa-miR-107, hsa-miR-1184, hsa-miR-122-5p, hsa-miR-1228-3p, hsa-miR-1233-5p, hsa-miR-1238-5p, hsa-miR-124-3p, hsa-miR-1247-3p, hsa-miR-1250-3p, hsa-miR-1253, hsa-miR-1255a, hsa-miR-1255b-5p, hsa-miR-127-5p, hsa-miR-1272, hsa-miR-128-3p, hsa-miR-1288-5p, hsa-miR-1292-3p, hsa-miR-1297, hsa-miR-1304-3p, hsa-miR-1306-5p,
hsa-miR-130b-5p, hsa-miR-1322, hsa-miR-1343-3p, hsa-miR-139-3p, hsa-miR-142-5p, hsa-miR-143-5p, hsa-miR-145-5p, hsa-miR-147a, hsa-miR-16-5p, hsa-miR-185-5p, hsa-miR-18a-5p, hsa-miR-18b-5p, hsa-miR-1911-3p, hsa-miR-197-3p, hsa-miR-1972, hsa-miR-19a-3p, hsa-miR-19b-3p, hsa-miR-205-3p, hsa-miR-2113, hsa-miR-214-3p, hsa-miR-215-3p, hsa-miR-216a-3p, hsa-miR-216a-5p, hsa-miR-221-5p, hsa-miR-222-3p,
hsa-miR-223-5p, hsa-miR-224-5p, hsa-miR-2276-3p, hsa-miR-23a-5p, hsa-miR-23b-5p, hsa-miR-24-3p, hsa-miR-2467-3p, hsa-miR-25-3p, hsa-miR-26a-5p, hsa-miR-26b-5p, hsa-miR-27a-3p, hsa-miR-27b-3p, hsa-miR-302f, hsa-miR-30a-5p, hsa-miR-30b-5p, hsa-miR-30c-1-3p, hsa-miR-30c-2-3p, hsa-miR-30c-5p, hsa-miR-30d-5p, hsa-miR-30e-5p, hsa-miR-3121-3p, hsa-miR-3121-5p, hsa-miR-3125, hsa-miR-3135b, hsa-miR-3136-3p,
hsa-miR-3150b-3p, hsa-miR-3157-5p, hsa-miR-3160-3p, hsa-miR-3167, hsa-miR-3180-5p, hsa-miR-3185, hsa-miR-3187-3p, hsa-miR-3189-5p, hsa-miR-32-5p, hsa-miR-335-5p, hsa-miR-338-3p, hsa-miR-3605-5p, hsa-miR-3606-3p, hsa-miR-361-3p, hsa-miR-3611, hsa-miR-3619-5p, hsa-miR-363-3p, hsa-miR-3652, hsa-miR-3664-5p, hsa-miR-367-3p, hsa-miR-3675-3p, hsa-miR-3678-3p, hsa-miR-3679-3p, hsa-miR-3681-3p, hsa-miR-3689d,
hsa-miR-376a-5p, hsa-miR-377-5p, hsa-miR-379-3p, hsa-miR-380-3p, hsa-miR-3914, hsa-miR-3916, hsa-miR-3928-5p, hsa-miR-411-3p, hsa-miR-424-3p, hsa-miR-4252, hsa-miR-4257, hsa-miR-4261, hsa-miR-4266, hsa-miR-4267, hsa-miR-4306, hsa-miR-431-3p, hsa-miR-4314, hsa-miR-4318, hsa-miR-4323, hsa-miR-4418, hsa-miR-4430, hsa-miR-4435, hsa-miR-4465, hsa-miR-4468, hsa-miR-4477a,
hsa-miR-4481, hsa-miR-4486, hsa-miR-4487, hsa-miR-4495, hsa-miR-4496, hsa-miR-4512, hsa-miR-4524a-3p, hsa-miR-4530, hsa-miR-4534, hsa-miR-455-3p, hsa-miR-4644, hsa-miR-4649-5p, hsa-miR-4659a-5p, hsa-miR-4659b-5p, hsa-miR-4662a-5p, hsa-miR-4676-5p, hsa-miR-4684-5p, hsa-miR-4689, hsa-miR-4693-5p, hsa-miR-4695-3p, hsa-miR-4695-5p, hsa-miR-4701-5p, hsa-miR-4710, hsa-miR-4714-5p, hsa-miR-4716-5p,
hsa-miR-4717-3p, hsa-miR-4722-5p, hsa-miR-4732-5p, hsa-miR-4735-3p, hsa-miR-4742-3p, hsa-miR-4745-5p, hsa-miR-4753-5p, hsa-miR-4755-3p, hsa-miR-4758-5p, hsa-miR-4766-5p, hsa-miR-4768-3p, hsa-miR-4772-3p, hsa-miR-4772-5p, hsa-miR-4773, hsa-miR-4779, hsa-miR-4781-3p, hsa-miR-4784, hsa-miR-4786-5p, hsa-miR-4793-3p, hsa-miR-4793-5p, hsa-miR-4794, hsa-miR-4802-5p, hsa-miR-488-3p, hsa-miR-496, hsa-miR-5008-5p,
hsa-miR-500a-3p, hsa-miR-500b-3p, hsa-miR-5010-3p, hsa-miR-504-3p, hsa-miR-506-3p, hsa-miR-508-5p, hsa-miR-5089-5p, hsa-miR-509-3-5p, hsa-miR-509-5p, hsa-miR-513a-3p, hsa-miR-513a-5p, hsa-miR-513c-3p, hsa-miR-514a-5p, hsa-miR-5186, hsa-miR-5187-5p, hsa-miR-5195-3p, hsa-miR-5196-3p, hsa-miR-5197-3p, hsa-miR-519a-3p, hsa-miR-519b-3p, hsa-miR-519c-3p, hsa-miR-520a-5p, hsa-miR-525-5p, hsa-miR-526b-5p, hsa-miR-548a-5p,
hsa-miR-548ab, hsa-miR-548ac, hsa-miR-548ad-5p, hsa-miR-548ae-3p, hsa-miR-548ae-5p, hsa-miR-548ah-3p, hsa-miR-548aj-3p, hsa-miR-548ak, hsa-miR-548am-3p, hsa-miR-548am-5p, hsa-miR-548ap-5p, hsa-miR-548aq-3p, hsa-miR-548aq-5p, hsa-miR-548ar-5p, hsa-miR-548as-5p, hsa-miR-548au-5p, hsa-miR-548av-5p, hsa-miR-548ay-5p, hsa-miR-548b-5p, hsa-miR-548bb-3p, hsa-miR-548bb-5p, hsa-miR-548c-5p, hsa-miR-548d-3p, hsa-miR-548d-5p, hsa-miR-548h-3p,
hsa-miR-548h-5p, hsa-miR-548i, hsa-miR-548j-3p, hsa-miR-548j-5p, hsa-miR-548k, hsa-miR-548l, hsa-miR-548o-5p, hsa-miR-548s, hsa-miR-548w, hsa-miR-548x-3p, hsa-miR-548y, hsa-miR-548z, hsa-miR-558, hsa-miR-5588-3p, hsa-miR-559, hsa-miR-5590-3p, hsa-miR-5681a, hsa-miR-5693, hsa-miR-5697, hsa-miR-5698, hsa-miR-574-5p, hsa-miR-575, hsa-miR-582-5p, hsa-miR-588, hsa-miR-606,
hsa-miR-6070, hsa-miR-6086, hsa-miR-6165, hsa-miR-624-3p, hsa-miR-642b-5p, hsa-miR-6499-3p, hsa-miR-6502-3p, hsa-miR-6512-3p, hsa-miR-6516-5p, hsa-miR-660-3p, hsa-miR-661, hsa-miR-664a-5p, hsa-miR-665, hsa-miR-6717-5p, hsa-miR-6720-5p, hsa-miR-6729-5p, hsa-miR-6730-5p, hsa-miR-6731-5p, hsa-miR-6736-3p, hsa-miR-6742-3p, hsa-miR-6746-5p, hsa-miR-6753-5p, hsa-miR-6757-5p, hsa-miR-6771-3p, hsa-miR-6773-3p,
hsa-miR-6778-5p, hsa-miR-6783-3p, hsa-miR-6787-3p, hsa-miR-6788-5p, hsa-miR-6806-3p, hsa-miR-6807-5p, hsa-miR-6818-5p, hsa-miR-6832-5p, hsa-miR-6844, hsa-miR-6847-5p, hsa-miR-6849-3p, hsa-miR-6851-5p, hsa-miR-6852-5p, hsa-miR-6858-5p, hsa-miR-6859-5p, hsa-miR-6867-5p, hsa-miR-6878-5p, hsa-miR-6879-3p, hsa-miR-6888-5p, hsa-miR-6890-3p, hsa-miR-6894-5p, hsa-miR-7-5p, hsa-miR-7154-3p, hsa-miR-7155-3p, hsa-miR-7160-5p,
hsa-miR-7161-3p, hsa-miR-7162-3p, hsa-miR-761, hsa-miR-765, hsa-miR-766-3p, hsa-miR-766-5p, hsa-miR-767-5p, hsa-miR-7703, hsa-miR-7854-3p, hsa-miR-7977, hsa-miR-8054, hsa-miR-8055, hsa-miR-8073, hsa-miR-8082, hsa-miR-8085, hsa-miR-873-5p, hsa-miR-874-5p, hsa-miR-876-5p, hsa-miR-891a-3p, hsa-miR-892a, hsa-miR-92a-3p, hsa-miR-92b-3p, hsa-miR-939-3p, hsa-miR-98-5p

microRNA set: dolichol-linked oligosaccharide biosynthetic process (GO:0006488)
